HOXD12 (homeobox D12)
Homo sapiens, ChEA3 tissue library, adipose

Content: genes co-expressed with the factor in samples of this tissue

Co-expressed genes (300):
GARIN3P1, AC006262.11, HMGN2P26, BNIP3P2, RP11-154D9.1, RP4-552O12.1, ABCF2P2, OR13Z3P, RP11-156J23.1, RP1-20N18.4, MTND2P39, OR11J2P, OR4A13P, CTD-2195M18.2, HMGB1P42, WARS2P1, OR8K3, OR4C14P, OR10AG1, TMEM248P1, OR4G3P, TUBB4BP6, TRMT112P1, OR4K16P, ANKRD26P2,
MRPS33P4, RP11-448K10.1, VN1R25P, RP11-74D3.2, OR6C6, GS1-54N10.1, MAGEB16, CBX3P6, OR4C7P, OR5H15, KRTAP3-4P, FAM218BP, ELL2P2, AC024082.3, RP11-726G23.12, B3GNTL1P2, MTCO2P21, IL17A, RP11-72I18.1, DEFB115, GRPEL2P1, RP11-646E18.3, IGHVIII-20-2, POU5F1P2, OR52A4P,
CTD-2564P9.3, RP11-489C13.1, OR51L1, RP11-351N4.4, GS1-69O6.1, RP11-726G23.11, RP11-463J7.1, RNF138P2, RP11-626I20.2, RP11-48L13.1, OR52E1, RP11-74M13.6, OR5AQ1P, RP11-419N10.6, RP11-397K18.1, KRTAP22-1, DEFA9P, OR4R3P, HIGD1AP2, RP11-75N20.2, RP11-810F22.1, RP11-298E10.1, RP5-1128N12.2, FGF3, RP11-143E21.1,
AC073465.2, RP11-51L5.1, GPN3P1, CTC-233O10.1, RP11-272M24.2, RP1-281E18.1, OR11Q1P, DEFA11P, KRTAP20-3, OR4A11P, AC110754.3, AGGF1P4, PRAMEF33, IFNWP4, CEND1P1, AC098817.5, RP11-274M17.1, H2BC1, DEFA7P, MTND6P20, OR5W1P, RP11-163O19.11, RP11-486O13.3, RP11-380N8.6, CTB-60E11.12,
SLC9B1P2, FTHL17, CLDN17, RP4-810F7.1, AC139712.1, GAPDHP57, OR2Y1, RPS26P30, VN1R65P, IGLV3-4, COTL1P1, AC006335.6, AC016724.6, MTND3P24, RP11-173M1.3, RP1-53C18.3, LDHBP3, AK4P5, RP11-19P22.6, CRIPTOP1, MTND4LP26, IGLVVII-41-1, NATP, IGLV10-67, HNF4GP1,
CH17-118O6.4, AP001342.1, RP11-746P2.6, OR4A1P, RP11-388E23.3, RP11-317M22.1, FGFR3P6, GYG1P2, POLR2LP1, IGHV3OR16-11, RP4-663N10.3, YWHAZP8, OR2AQ1P, CYP3A137P, RPL30P6, RP11-56L13.4, KRTAP13-5P, RP11-747I9.1, SYF2P1, RP6-29D12.2, AC005626.3, IGHV3-54, OR8I1P, RFPL4AP7, RP11-100N3.2,
RP11-107P7.1, RP11-468N14.1, FAM166AP9, DEFB112, DUX4L1, DUX4L2, DUX4L3, DUX4L5, DUX4L6, NAP1L4P2, MTND4P18, OR7A18P, OR4C49P, RP11-1299A16.1, CYP2C56P, ELL2P4, RP11-593F5.1, MAGEA7P, MTATP6P30, TEDDM2P, ZNF646P1, OR5D2P, POM121L13P, COX6B1P7, RP11-414H17.2,
OR8J2, RP11-656A10.1, RP11-461O14.3, PGAM1P13, OR4A44P, PIGFP3, OR10U1P, LL0XNC01-177E8.2, MLECP1, RP11-359P18.5, RP11-265D20.1, OR7E108P, AC090955.5, RP11-529O20.2, CTD-2151A2.3, CTD-2008P7.7, IGLVIV-53, UBL5P3, CTC-280C13.1, ZYG11AP1, RP5-1136G13.1, CTD-2356P16.6, MTHFD2P2, AGPAT5P1, AC010184.1,
RP11-118H4.3, DUXAP11, RP11-586K12.5, RP11-362M19.1, RP11-989E6.1, RP11-111A24.2, RP11-573C10.1, LCE3E, RP11-529A4.15, MAGEB18, TMEM97P2, CTC-461H2.3, IGLJ7, RP4-657M3.2, OR4X7P, QTRT1P1, RP1-90J4.2, AC009161.1, CTD-2027G2.1, CTD-2151L9.2, CTD-2358C21.2, MTCYBP6, RP11-19P22.2, RP11-331O9.2, RP11-361A23.1,
RP11-475F14.1, RP11-510N19.3, RP11-809F4.4, RPS29P26, SS18L2P2, CTD-2616J11.15, NENFP3, RP13-577H12.3, RP11-434J24.3, RP11-175M2.1, HPRT1P3, RP4-630C24.1, RP11-417D4.1, RP5-901A4.5, KRTAP25-1, CTD-2537L20.1, LYZL2, RP11-44I10.5, RP11-707M1.9, U66059.29, MTCYBP9, LRRC34P2, RP11-196D18.2, RP11-552J9.14, AC053503.2,
RP11-161P17.2, RP4-608O15.4, RP11-1J4.1, AARS1P1, ABC8-43014700C16.1, AC005042.1, AC006335.10, AC006499.9, AC007322.3, AC007322.5, AC007742.3, AC008622.1, AC009121.1, LINC03052, AC010086.5, AC010141.8, AC010154.2, AC010518.3, AC011380.1, AC012363.1, AC016734.1, AC017019.1, AC018902.1, AC022210.1, AC026449.1,
AC055866.1, AC063956.1, AC063956.2, AC069157.1, AC069499.1, AC073130.2, AC087651.1, AC091304.1, AC097463.2, AC098784.1, AC104581.1, AC105009.1, AC126407.1, AC127391.3, AF196972.10, AL049872.1, AL133475.1, AL135842.1, AL138751.1, AL158839.1, AL162426.1, AL356135.1, AP000350.7, AP001506.1, AP001888.1
